Cell type: Immune cell, Ovary, Ovarian Cancer
Species: Homo sapiens
Database: CellMarker 2.0
Cell Ontology: CL:0000738
Papers: Single cell sequencing reveals heterogeneity within ovarian cancer epithelium and cancer associated stromal cells. Gynecologic oncology 2017 (PMID 28111004) | Longitudinal single-cell RNA-seq analysis reveals stress-promoted chemoresistance in metastatic ovarian cancer. Science advances 2022 (PMID 35196078)
Tissue: Ovary
Condition: Ovarian Cancer

Marker genes (8):
- NCAM1 (neural cell adhesion molecule 1): reported as CD56; experiment (PMID 28111004)
- PTPRC (protein tyrosine phosphatase receptor type C): experiment (PMID 35196078)
- CD14 (CD14 molecule): experiment (PMID 28111004)
- CD3: experiment (PMID 28111004)
- CD19 (CD19 molecule): experiment (PMID 28111004)
- MS4A1 (membrane spanning 4-domains A1): reported as CD20; experiment (PMID 28111004)
- FCER1G (Fc epsilon receptor Ig): experiment (PMID 35196078)
- CD79A (CD79a molecule): experiment (PMID 35196078)
